GO term: negative regulation of eating behavior
Species: Homo sapiens
Database: Gene Ontology annotations
Description: Any process that stops, prevents or reduces the frequency, rate or extent of eating behavior.
Identifier: GO:1903999
Synonyms: down regulation of eating behavior; down regulation of eating behaviour; down-regulation of eating behavior; down-regulation of eating behaviour; downregulation of eating behavior; downregulation of eating behaviour
Parent terms: is a regulation of eating behavior; is a negative regulation of feeding behavior
Regulates: negatively regulates eating behavior
Aspect: biological process
Evidence codes: IDA direct assay; IEA electronic annotation; ISS sequence or structural similarity

Genes annotated directly (2):
- NPY2R (neuropeptide Y receptor Y2): involved in, ISS; IEA
- PYY (peptide YY): involved in, IDA PMID:12167864

Genes annotated directly: involved in, IEA (4):
NAPEPLD, CARTPT, NPSR1, NMU
